# PCBP2-OT1 (PCBP2 overlapping transcript 1)

Organism: Homo sapiens
Source: LncTarD

Positively regulated targets (6):
- CCNB1 (cyclin B1): Lung cancer, cell cycle(+); PMID 27712590
- CCND1 (cyclin D1): Colorectal cancer, cell proliferation(+);cell cycle(+); PMID 29901203
- CDC25C (cell division cycle 25C): Lung cancer, cell cycle(+); PMID 27712590
- CDH2 (cadherin 2): Lung cancer, cell cycle(+); PMID 27712590
- SNAI1 (snail family transcriptional repressor 1): Lung cancer, cell cycle(+); PMID 27712590
- VIM (vimentin): Lung cancer, cell cycle(+); PMID 27712590

Negatively regulated targets (3):
- CDH1 (cadherin 1): Lung cancer, cell cycle(+); PMID 27712590
- RASAL1 (RAS protein activator like 1): Hepatocellular carcinoma, interact with mRNA, chemoresistance(+); PMID 27878301
- CDKN1A (cyclin dependent kinase inhibitor 1A): Colorectal cancer, cell proliferation(+);cell cycle(+); Hepatocellular carcinoma, transcriptional regulation, cell proliferation(+); PMID 29901203, 27154519

Targets, other relation (1):
- BMI1 (BMI1 proto-oncogene, polycomb ring finger): Hepatocellular carcinoma, interact with protein, cell proliferation(+); PMID 27154519
